Organism: Homo sapiens
Source: Harmonizome dataset GO Biological Process Annotations 2025
Set type: biological process
Association: gene-biological process associations from curated gene annotations
Measurement: association by literature curation

Genes (50):
- ACTN2 (actinin alpha 2)
- VPS11 (VPS11 core subunit of CORVET and HOPS complexes)
- PRR5L (proline rich 5 like)
- ERGIC3 (ERGIC and golgi 3)
- TBC1D20 (TBC1 domain family member 20)
- ICE1 (interactor of little elongation complex ELL subunit 1)
- TPR (translocated promoter region, nuclear basket protein)
- PDCD10 (programmed cell death 10)
- NUMA1 (nuclear mitotic apparatus protein 1)
- CAPN10 (calpain 10)
- ABCA12 (ATP binding cassette subfamily A member 12)
- MSN (moesin)
- CEP290 (centrosomal protein 290)
- DAB2 (DAB adaptor protein 2)
- PLK3 (polo like kinase 3)
- ZFAND1 (zinc finger AN1-type containing 1)
- VAMP2 (vesicle associated membrane protein 2)
- TENM1 (teneurin transmembrane protein 1)
- PCM1 (pericentriolar material 1)
- EHD2 (EH domain containing 2)
- ASPH (aspartate beta-hydroxylase)
- MTMR2 (myotubularin related protein 2)
- NF2 (NF2, moesin-ezrin-radixin like (MERLIN) tumor suppressor)
- SPAG5 (sperm associated antigen 5)
- CEP131 (centrosomal protein 131)
- PTPN23 (protein tyrosine phosphatase non-receptor type 23)
- STK11 (serine/threonine kinase 11)
- RDX (radixin)
- PGAP1 (post-GPI attachment to proteins inositol deacylase 1)
- ATP2A1 (ATPase sarcoplasmic/endoplasmic reticulum Ca2+ transporting 1)
- EIPR1 (EARP complex and GARP complex interacting protein 1)
- MLC1 (modulator of VRAC current 1)
- KIF20B (kinesin family member 20B)
- SORL1 (sortilin related receptor 1)
- STX18 (syntaxin 18)
- OAZ2 (ornithine decarboxylase antizyme 2)
- B3GAT3 (beta-1,3-glucuronyltransferase 3)
- EHD1 (EH domain containing 1)
- DYNC1H1 (dynein cytoplasmic 1 heavy chain 1)
- RAB21 (RAB21, member RAS oncogene family)
- RIPOR1 (RHO family interacting cell polarization regulator 1)
- EZR (ezrin)
- NEDD4 (NEDD4 E3 ubiquitin protein ligase)
- PRKN (parkin RBR E3 ubiquitin protein ligase)
- FYCO1 (FYVE and coiled-coil domain autophagy adaptor 1)
- RAB29 (RAB29, member RAS oncogene family)
- STRIT1 (small transmembrane regulator of ion transport 1)
- PCNT (pericentrin)
- OAZ1 (ornithine decarboxylase antizyme 1)
- PLA2G4E (phospholipase A2 group IVE)

Gene set: positive regulation of intracellular transport
Any process that activates or increases the frequency, rate or extent of the directed movement of substances within cells. (Gene Ontology, GO_0032388)
Link: http://amigo.geneontology.org/amigo/term/GO:0032388
